Bardet-Biedl syndrome 5
Drosophila melanogaster, Alliance of Genome Resources disease annotations

A Bardet-Biedl syndrome that has material basis in homozygous mutation in the BBS5 gene on chromosome 2q31.

Identifier: DOID:0110127
Synonyms: BBS5; BBS5-related condition
Parent terms: is a Bardet-Biedl syndrome
Evidence codes: IEA electronic annotation

Associated genes (1):
- BBS5 (Bardet-Biedl syndrome 5): implicated via orthology, IEA based on BBS5 (Hsa), Bbs5 (Mmu)
